GO term: cellular response to oxygen-containing compound
Species: Rattus norvegicus
Database: Gene Ontology annotations
Description: Any process that results in a change in state or activity of a cell (in terms of movement, secretion, enzyme production, gene expression, etc.) as a result of an oxygen-containing compound stimulus.
Identifier: GO:1901701
Synonyms: cellular response to oxygen molecular entity
Parent terms: is a cellular response to chemical stimulus; is a response to oxygen-containing compound
Child terms with annotated genes: cellular response to reactive oxygen species (189); cellular response to nitrogen dioxide (1); cellular response to trichostatin A (8); cellular response to sterol (31); cellular response to methionine (7); cellular response to lipopolysaccharide (319); cellular response to lipoteichoic acid (14); cellular response to peptidoglycan (9); cellular response to muramyl dipeptide (10); cellular response to folic acid (2); cellular response to L-leucine (11); cellular response to phenylalanine (16); cellular response to carbon dioxide (3); cellular response to carbon monoxide (2); cellular response to chromate (2); cellular response to nitrite (2); cellular response to retinoic acid (84); cellular response to vitamin D (33); cellular response to vitamin E (4); cellular response to acetate (1); cellular response to cocaine (11); cellular response to ATP (17); cellular response to cAMP (90); cellular response to cGMP (8); cellular response to carbohydrate stimulus (176); cellular response to ether (21); cellular response to peptide hormone stimulus (385); cellular response to estradiol stimulus (60); cellular response to fatty acid (62); cellular response to triglyceride (3); cellular response to hydroperoxide (16); cellular response to water stimulus (9); cellular response to heparin (3); cellular response to mycophenolic acid (2); cellular response to nitric oxide (27); cellular response to catecholamine stimulus (57); cellular response to methyl methanesulfonate (2); cellular response to selenite ion (1); cellular response to actinomycin D (2); cellular response to dithiothreitol (2); cellular response to cytochalasin B (1); cellular response to glutathione (1); cellular response to thyroxine stimulus (3); cellular response to alcohol (183); cellular response to aldehyde (38); cellular response to ketone (208); cellular response to bile acid (6); cellular response to L-arginine (4); cellular response to arsenite(3-) (3); cellular response to arsenite ion (3); cellular response to bisphenol A (4); cellular response to serotonin (6); cellular response to acadesine (1); cellular response to cordycepin (1); cellular response to kainic acid (1); cellular response to D-galactosamine (1); cellular response to L-dopa (1); cellular response to tetrahydrofolate (1); cellular response to 1-oleoyl-sn-glycerol 3-phosphate (1); cellular response to glycoprotein (11)
Aspect: biological process
Further genes annotated only to more specific terms: 1511
Evidence codes: IEA electronic annotation; IEP expression pattern

Genes annotated directly (1):
- Ins1 (insulin 1): involved in, IEP PMID:18562674; IEA

Genes annotated directly: involved in, IEA (13):
Atm, Epha4, Inpp5k, Kat5, P2ry6, Park7, Parp1, Plat, Plau, Ptprv, Tnfaip3, Traf6, Trpa1
